Gene set: CD4+ Regulatory T cell:Undefined
Species: Homo sapiens
Database: Enrichr library CellMarker Augmented 2021
Set type: marker genes of a cell type
Resource: http://biocc.hrbmu.edu.cn/CellMarker/

Genes (102):
CD3E, CYTIP, SIT1, GZMA, UBASH3A, GZMK, TRBV29-1, CD300A, TIPE2, NKG7, TRAV12-3, PIK3R5, CD40LG, IL12RB1, TAGAP, IL2RB, ZAP70, TRAV13-1, GMFG, LTB, TRBC1, CXCR3, TNFRSF4, DPEP2, RASAL3,
ITGAL, SIRPG, CD2, PTPRC, ICOS, GZMB, GIMAP1, CD53, CD48, SLAMF1, CD4, TRBV2, TRBV5-1, ARHGAP9, SNX20, SLA, ARHGAP30, CCR7, CYTH4, CCR2, TRAV12-2, SELPLG, TRAF3IP3, CD52, S1PR4,
CCR5, GPR65, IL2RA, TRBV7-2, LCP2, IKZF1, CD37, SASH3, TRAV26-1, PSTPIP1, JAML, PRF1, CD3D, TRAV8-6, TRBV6-5, IL10RA, DOK2, WAS, GBP5, CTLA4, TNFSF8, HCST, CST7, BIN2, CD6,
TRAV4, MYO1F, TBC1D10C, NCF4, P2RY10, GIMAP7, ACAP1, GNLY, CD5, CD247, TRAT1, TRAV9-2, NCKAP1L, GPR171, IL2RG, TRAC, GZMH, MYO1G, PARVG, TBX21, GIMAP5, TRAV17, CD28, IL16, FOXP3,
SLAMF6, TRBV19
